Organism: Homo sapiens
Source: Harmonizome dataset HMDB Metabolites of Enzymes
Set type: metabolite
Association: protein-metabolite associations by manual literature curation
Measurement: association by literature curation

Genes (34):
- APOB (apolipoprotein B)
- PNLIPRP1 (pancreatic lipase related protein 1)
- APOE (apolipoprotein E)
- LIPA (lipase A, lysosomal acid type)
- P4HB (prolyl 4-hydroxylase subunit beta)
- APOC3 (apolipoprotein C3)
- LPL (lipoprotein lipase)
- DGAT2 (diacylglycerol O-acyltransferase 2)
- MGLL (monoglyceride lipase)
- APOA4 (apolipoprotein A4)
- CPT1B (carnitine palmitoyltransferase 1B)
- PNPLA4 (patatin like domain 4, phospholipase and triacylglycerol lipase)
- MOGAT1 (monoacylglycerol O-acyltransferase 1)
- SLC27A1 (solute carrier family 27 member 1)
- APOA1 (apolipoprotein A1)
- MTTP (microsomal triglyceride transfer protein)
- CETP (cholesteryl ester transfer protein)
- LIPF (lipase F, gastric type)
- CD36 (CD36 molecule (CD36 blood group))
- PNLIPRP2 (pancreatic lipase related protein 2 (gene/pseudogene))
- MOGAT2 (monoacylglycerol O-acyltransferase 2)
- LIPE (lipase E, hormone sensitive type)
- LIPG (lipase G, endothelial type)
- MOGAT3 (monoacylglycerol O-acyltransferase 3)
- APOA5 (apolipoprotein A5)
- CPT2 (carnitine palmitoyltransferase 2)
- PLB1 (phospholipase B1)
- LIPC (lipase C, hepatic type)
- PNLIP (pancreatic lipase)
- PNPLA3 (patatin like domain 3, 1-acylglycerol-3-phosphate O-acyltransferase)
- CES1 (carboxylesterase 1)
- CPT1A (carnitine palmitoyltransferase 1A)
- DGAT1 (diacylglycerol O-acyltransferase 1)
- CEL (carboxyl ester lipase)

Set: TG(24:1(15Z)/24:1(15Z)/22:5(7Z,10Z,13Z,16Z,19Z))
Link: http://www.hmdb.ca/metabolites/HMDB52154
